# MP_INCREASED_FETAL_SIZE

Organism: Mus musculus
Source: MSigDB 2026.2.Mm, Mammalian Phenotype Ontology

larger proportions of a fetus compared to littermates (sensu Mus: from E14 through birth)

Members (9):
Prl7b1 Grb10 Ptch1 Igf2 Amer1 Pdpn Fes Pdgfra Igf2r

Exact source: MP:0004199
